GeneRIF Biological Term Annotations
Organism: Homo sapiens
Source: Harmonizome
Statements describing functions of genes distilled from biomedical publications

## norrin
Genes: LGR4, NDP

## scd54
Genes: CD40, FCER2, ICAM1, IL4, IL6

## hdm
Genes: KDM6B, SMAD3, TGFB1

## e1054
Genes: ADAM17, JAG1

## s652
Genes: ATR, SMARCAL1

## sage715723
Genes: MAGEA4, SAGE1

## t1117
Genes: CEBPA, ZBTB16

## ss18ssx1
Genes: MDM2, SS18, SSX1, SSX2, TP53

## gb1
cell line derived from central nervous system (Cancer Cell Line Encyclopedia)
Genes: GABBR1, YWHAQ

## ptc1
Genes: CCDC6, GPC5, NCOA4, PTCH1, RET, SHH

## manages
Genes: CFTR, FKBP8

## fungicide
Genes: CYP1A1, CYP3A4

## te5
Genes: MMP2, MMP3

## keratoconjunctivitis
Genes: FLG, IL17A, IL1A, IL4, MMP1, MMP3

## chd7
chromodomain helicase DNA binding protein 7. This gene encodes a protein that contains several helicase family domains. Mutations in this gene have been found in some patients with the CHARGE syndrome. [provided by RefSeq, Jul 2008] (NCBI Entrez Gene Database, 55636)
Genes: ANOS1, CDH7, CHD7, CHD8, FGFR1, GNRHR

## cinacalcet
Genes: CASR, PTH

## kank
Genes: KANK1, RHOA

## guanidinoacetate
Genes: GAMT, SLC6A8

## semialdehyde
Genes: AKR7A2, ALDH4A1, ALDH5A1, ALDH7A1, GABBR1

## gemistocytic
Genes: ERCC1, RRAS

## btz
Genes: MUC1, PSMB11, TIGAR

## phenethyl
Genes: KAT2A, MIR17, VIM

## hrsv
Genes: CCR7, IFNG, TAC1

## verruciform
Genes: CDKN2A, NSDHL, SLC27A4

## hunt
Genes: DEFA1, DEFA3, GOSR2, PRKCG

## tttt
Genes: FRMD7, IFNL4, TNFSF13B

## lactational
Genes: CSN2, DIO1

## refsum
Genes: PEX12, PEX7, PHYH

## transposable
Genes: CHRM3, FABP7, SETMAR, TARDBP, THAP9

## fshd1
Genes: FRG1, FRG2

